MP_ABNORMAL_GRANULOCYTE_MORPHOLOGY
Mus musculus, MSigDB 2026.2.Mm, Mammalian Phenotype Ontology

any structural anomaly of leukocytes that have abundant granules in the cytoplasm, including basophils, neutrophils, and eosinophils

Exact source: MP:0002441

Members (827):
Slc33a1, Tmem268, Phldb2, Csf3r, Socs1, Tcim, Il10rb, Myd88, Gnpda1, Nudt15, Ptgdr2, Ptpn11, Ptgdr, Cdc7, Mtor, Fam151b, C5ar2, Prkab2, Gfi1, Jam3, Sipa1, Nlrp1a, Neil2, Aars2, Glra2,
Gt(ROSA)26Sor, Cd177, Serpinb2, Gpr17, Mmp9, Agtrap, Mefv, Stat5a, Sstr4, Spta1, Fastk, Atp5mk, Ace, Cd209b, Nfkbia, Ly6a, Auh, Myh9, Epdr1, Il2rb, Nagk, Dnal1, Id1, Herc4, Scarb2,
Gabarapl2, Speg, Pkhd1l1, Camsap3, Yod1, Icam1, Klk4, Tra2a, Zfp771, Abcc2, Adamts16, Fcgr3, Lbp, Nckap1l, Fas, Unc13d, Fbxw2, Lig4, Ifih1, Pitx3, Ramp1, Clk1, Ltbr, Atp5if1, Pik3ap1,
Il23a, Nqo2, Sharpin, Plcd1, Cabp1, Atl2, Mcpt1, S100a9, Dsg3, Lmbr1l, Ccl11, Adgrl4, Klhdc7b, Rab27a, Ep300, Sart1, Lyn, Ube2j2, Kdm5a, Kcnj9, Npm1, Ciao2b, Cdhr3, Prss57, Sh2b3,
Fbxl18, Slc11a1, Il10ra, Il1rl2, Chic1, Ehmt1, Map3k14, Phf8, Ccl3, Galr1, Col4a3, Hirip3, Boc, Acta2, Il1rl1, Ank1, Il10, Cps1, Spink5, Tor1b, Ppp1r17, Synpo2, Lat, C1qtnf7, Siglecf,
Trp53, Cers1, Ppbp, Glrb, Kif5c, Mvk, Zfp207, Cd34, Chrna7, Cfhr1, Cyrib, Spred1, Cd59a, Mir223, Setx, Acsm1, Sgpl1, Sos1, Adss2, Sftpd, Ash1l, Ccr4, Mfap5, Itgae, Serpinb1a,
Cyth2, Cib2, Rap1gap, Plscr1, Kera, Prkdc, Ric8b, Rag2, Bnip1, Iqce, Klhdc2, Kiss1r, Fstl1, Brix1, Abhd5, Sbf1, Apof, Tnip1, Crebbp, Gp9, Nedd4l, Notch3, Spata2, Zfp36, Mllt10,
Gadd45a, Arhgap21, Cdh5, Lama4, Timp2, Shisa6, Rbp1, Zfp474, Zfp36l2, Adipor2, Ifi44, Bhlhe41, Flt3l, Kmt2a, Mfng, Art1, Tph2, Stk4, Ecm1, Bmal1, Usp54, Bckdha, Itgb7, Mllt6, Cd19,
Pou2af3, Rft1, Rel, C1ql3, Nsg1, Zrsr2, Nfatc2ip, Pycr2, Sfrp1, Clca1, Il25, Rnf168, Chia1, Snd1, Il13ra1, Zbtb46, Pnma8b, Babam1, Chst15, Mpl, Kcnip1, Tnfaip3, Tyro3, Mrc1, Rgl1,
Socs3, Limd1, Gnai2, Tpsb2, Cd44, Sik3, Mir142hg, Hpse, Mgrn1, Clec4e, Slfn2, Pdgfc, Cr2, Fzd1, Ltb4r1, Itgal, Thbs1, E2f4, Fbxl19, Spz1, Ing4, Atp5mg, Ptgs2os, Zswim1, Zfp35,
Slc7a5, Lyst, Usp16, Ace2, Dnaaf9, Map3k9, Chordc1, Timp1, Pik3cg, Tor3a, Fbxo10, Nfkb2, Pan2, Slc3a1, Nlgn3, Zfp260, Gnmt, Zfp595, Lage3, Ikzf1, Cxcr2, Gnao1, Ppm1n, Adgb, Acan,
Bdp1, Mthfd1, Zdhhc13, Plac8, Dock2, Dlgap2, Plaat5, Psmb10, Hnrnpd, Tifab, Csf1, Nras, Lbr, Lum, Blnk, Usp32, Rnase2a, C3, Ppp2r1b, Sec63, Spns3, Il6st, Wfdc2, Zfpm1, Irak3,
Treh, Rexo2, Cd47, Ifnb1, Flnb, Runx1, Retnlb, Nsun5, Has1, Kcnk13, Pebp1, Cpa3, Podxl2, Inpp5k, Fut4, Runx2, Hif1an, Tm7sf2, Abcg5, Popdc1, Adgre5, Nos3, Gimap5, Duoxa2, Nlrp12,
Il2rg, Hapln3, Hax1, Hells, Herc6, Gfi1b, Aspscr1, Cdh10, Pbx4, Hnrnph1, Tmem8b, Usp25, Ubox5, Tmem115, Tcirg1, Usp45, Thop1, Fbn1, Relb, Ncam2, Ier3, Tpcn2, Cd82, Plau, Smoc1,
Ube2u, Il17a, Kcne1, Prg2, Cd40, Stra6l, Wac, St6gal1, Otud6b, Metrn, Ctu2, Slc7a7, Pole4, Trem1, Zftraf1, Arhgap25, Smad3, Cib1, Cst7, Adtrp, Cish, Stim1, Srgn, Zeb1, Sox21,
Fbxo28, Sdhb, Csf2rb, Inpp5d, Ikzf3, Msn, Tagln2, Asah1, Ctse, Hddc2, Rabggta, Amelx, Ptch2, Rnf149, Krt33b, Tmem121b, Kitl, Pias1, Chrna5, Col1a2, Wnt4, Abce1, Bnc1, Timd6, Timd2,
Btg1, Ube2b, Mecom, Pla2g3, Acoxl, Bok, Dcaf15, Prtn3, Mapkapk2, Fasl, Cebpa, Mpp1, Sirt1, Aqp1, Slc37a4, Diaph1, Pml, Pik3r5, Nampt, Eng, Hdc, Akna, Was, Tbk1, Fhit,
Ablim3, Irf4, Cxcr4, Pcdhb13, Fnip1, Il3, Brd9, Zc3h12c, Ltbp4, Ajuba, Mcpt8, Ccr2, Il4ra, Opn3, Pcsk9, Kras, Col4a5, Rgs4, Fech, Lair1, Cldn3, Atp7b, Cog6, Apbb1ip, Il17b,
Tnfrsf1a, Emc4, Fbxo9, Pik3c2a, Ticam1, 3425401B19Rik, Cyp1a1, Nexmif, Ms4a4a, Rasgrp1, Tbx20, Riox2, Pomt1, Upf3b, Dach2, Plac9, Rnf19b, Bcl6, Tnfaip8, Armc2, Fam229b, Bod1, Tpsab1, Pik3r6, Fcer1a,
Ahcy, Parp12, Abhd10, Il36rn, Xrcc5, Il5, Vtcn1, Plcl2, Lmod3, Phyh, Gprc5c, Il5ra, Susd6, Got1, Tnf, Tmub2, Senp1, Chst3, Irag1, Foxp3, Ndst2, Coasy, 1700016L21Rik, Cebpe, Lpin3,
Pfkfb2, Cxcl15, Serpine1, Usp21, Il17ra, Pkd1, Smap1, Fndc9, Arhgap15, Clec10a, Stat1, Selp, Cd300a, Selplg, Il22, Marchf8, Syk, Lta, Crppa, Epg5, Prex1, Clock, Gfus, Ifitm1, Ang,
Atp6v0d1, Mir142, Eef1d, Ube2w, Camp, Il2ra, Fhip1b, Adipor1, Ampd1, Ptpn6, Cd74, Lrfn2, Rigi, Ncoa2, Dicer1, Tspan9, Morrbid, Gcsh, Wdr1, Morc3, Traf2, Pla2g5, Ctnnb1, Clcnkb, Irf8,
Cimip2b, Dclre1c, Sh3tc1, Jak2, Il9, Fzd9, Foxn1, Zfp574, Dok7, Ccl2, Nav2, Tlx1, Kcnj10, Itgam, Spata24, Mki67, Acer1, Ccr3, Arid4a, Cdc42ep5, Gsn, Crbn, Ptprc, Atn1, Bcar3,
Tmem150b, Mitf, Abcb4, Arln, Hr, Mospd2, Esr2, Itch, Slc13a3, Emc8, Sin3b, Ntrk1, Vps33a, Trib1, Itgb2, Dpp4, Zfp503, Mfap2, Arhgef5, Gm45837, Epx, Plek2, Peli1, Bloc1s5, Rtraf,
Cxcl13, Bcl2l11, Hprt1, Ffar2, Fam3d, Ldha, Rtp3, Mdm2, Eddm3b, Prkcd, Bahd1, Dcc, Hmgn5, Nbeal2, Pard3, Csf3, Tti2, Cyp19a1, Btc, Tmem127, Pou2af1, Rac2, Commd9, C9orf72, Hycc1,
Clic5, Fes, B4galt1, Duox2, Nlrp3, Nkg7, Abcc5, Rabgef1, Eps8l2, Asxl1, Tet2, Nos2, Lcn2, Alg1, Lepr, Stx11, Kdm1a, Bcs1l, Sele, Otud6a, Nrxn1, Bag3, Prdm11, Lif, Ltbp3,
Ciz1, Spi1, Fam221a, Myb, Cnn2, Gab2, Cimap1d, C2cd3, Ccdc183, Zdhhc12, Gcnt4, Ppp4c, Prps1, Impact, Cerk, Herc1, Cd1d1, Mgat4b, Rasal3, Abcb1a, Col17a1, Spink2, Ccr1, Zfp398, App,
Dido1, Trim31, Raf1, C3ar1, Adamdec1, Egr1, Gcnt1, Elmod1, Flt3, Trio, Fgfbp3, Alox15, Tcaim, Ptgds, Zfand2b, Il17rb, Tent5a, Slc35c1, Lgals9, Afap1l2, Twsg1, Lgals2, Man2b2, Apex2, Fbxw8,
Pkn1, Nod2, Nalcn, Elfn2, Bscl2, Enpp3, Wipf1, Cilk1, Tomm5, Acvr2a, Mif, D030056L22Rik, Prpf3, Defb3, Msi2, Il21r, Cftr, Sun1, Abcg1, Il1r1, Fbxo36, Saxo1, Smpdl3b, Gpr137b, Adora2a,
Spr, Plce1, Pilra, Ppp1r18, Il13, Cmklr1, Mfsd1, Nherf1, Fkbp5, Mysm1, Stk24, Prf1, Setdb2, Csf1r, Stat6, Sting1, Rab19, Dtnbp1, Cxcl5, Pla2g4a, Son, Pank3, Ncoa5, Hectd1, Npsr1,
Ache, Cldn9, Bean1, Dph6, Lgals3, Hook3, Zc3hav1l, Il33, Lmo2, Zc3h12d, Krt8, Smc5, Cacybp, Clstn1, Spns2, Il4, Ifng, Npas2, Pla2g10, Macroh2a1, Bcl6b, Sdc4, Git2, Cdc42, Gsx1,
Tmem219, Sgce, Rag1, Kmt2e, C4b, Mxd1, Rela, Galnt1, Btk, Lrrk1, Dusp12, Bcr, Agr2, Cd101, Dusp1, Kit, Samd9l, Gata1, Avp, Mcemp1, G6pc3, Cxcl9, Jak3, Tnfrsf11a, Lsm14a,
Hck, Rnf208, Ldb3, Kbtbd3, Clcn1, Ppp2r5c, Mmgt2, Prkab1, Pik3cd, F3, Synj1, Trex1, Nedd1, Ccdc198, Pfdn1, Gmds, Chmp4c, Sirt7, Ociad1, Tet1, Tlr5, Fancl, Ugcg, Lcn12, B4galnt2,
Gigyf2, Bach2
